# COPA

Organism: Homo sapiens
Source: Harmonizome dataset Pathway Commons Protein-Protein Interactions
Set type: interacting protein
Association: protein-protein associations from low-throughput or high-throughput protein-protein interaction data
Measurement: association by data aggregation

coatomer protein complex, subunit alpha. In eukaryotic cells, protein transport between the endoplasmic reticulum and Golgi compartments is mediated in part by non-clathrin-coated vesicular coat proteins (COPs). Seven coat proteins have been identified, and they represent subunits of a complex known as coatomer. The subunits are designated alpha-COP, beta-COP, beta-prime-COP, gamma-COP, delta-COP, epsilon-COP, and zeta-COP. The alpha-COP, encoded by COPA, shares high sequence similarity with RET1P, the alpha subunit of the coatomer complex in yeast. Also, the N-terminal 25 amino acids of alpha-COP encode the bioactive peptide, xenin, which stimulates exocrine pancreatic secretion and may act as a gastrointestinal hormone. Alternative splicing results in multiple splice forms encoding distinct isoforms. [provided by RefSeq, Jul 2008] (NCBI Entrez Gene Database, 1314)

Genes (2035):
AAK1, AARS1, ABAT, ABCC3, ABCD1, ABCD3, ABCE1, ABCF1, ABCF3, ABHD16A, ACAA1, ACACA, ACAD9, ACADVL, ACAT1, ACBD5, ACER3, ACIN1, ACLY, ACO2, ACOT8, ACOX1, ACP1, ACSL1, ACSL3,
ACSL4, ACSL5, ACSM3, ACSS2, ACTA2, ACTB, ACTC1, ACTG1, ACTG2, ACTL6A, ACTN1, ACTN2, ACTN3, ACTN4, ACTR1A, ACTR2, ADAMTSL4, ADAP1, ADD1, ADD3, ADK, ADNP, ADRM1, ADSL, AFDN,
AFG2A, AFG2B, AFG3L2, AGFG1, AGK, AGO1, AGO2, AGPAT5, AGPS, AGR2, AGRN, AHCY, AHNAK, AIFM1, AIMP1, AIMP2, AIP, AK2, AKAP8, AKAP8L, AKR7A2, AKT1, ALAD, ALB, ALDH18A1,
ALDH1B1, ALDH1L2, ALDH2, ALDH3A2, ALDH7A1, ALDH9A1, ALDOA, ALDOC, ALG1, ALYREF, AMBRA1, ANAPC1, ANAPC2, ANAPC7, ANKFY1, ANKHD1, ANKRD17, ANKRD28, ANKRD52, ANLN, ANP32A, ANP32B, ANPEP, ANXA1, ANXA11,
ANXA2, ANXA6, ANXA7, AP1B1, AP1G1, AP2A1, AP2B1, AP2M1, AP2S1, AP3B1, AP3D1, AP3S1, APBB1IP, APEH, APEX1, API5, APMAP, APOB, APOE, APRT, AQR, ARAF, ARAP1, ARCN1, ARF1,
ARF3, ARF4, ARF5, ARF6, ARFGAP1, ARFGEF1, ARFGEF2, ARFIP1, ARG1, ARGLU1, ARHGAP1, ARHGAP4, ARHGAP8, ARHGDIB, ARHGEF1, ARHGEF2, ARHGEF7, ARID1A, ARL1, ARL2, ARL8B, ARPC3, ARPC4, ARRB1, ASAH1,
ASAP1, ASNS, ASPH, ASS1, ATAD1, ATAD3A, ATAD3B, ATAD3C, ATG13, ATG7, ATIC, ATL2, ATL3, ATM, ATP1A1, ATP1A2, ATP1A3, ATP1A4, ATP1B3, ATP2A1, ATP2A2, ATP2A3, ATP2B1, ATP2B2, ATP2B3,
ATP2B4, ATP4A, ATP5F1A, ATP5F1B, ATP5F1C, ATP5ME, ATP5MF, ATP5MK, ATP5PB, ATP5PO, ATP6V1A, ATP6V1B2, ATP6V1H, ATR, ATRX, ATXN10, ATXN2L, AUP1, AURKA, AURKB, AZI2, B3GAT3, B3GNT1, BABAM1, BABAM2,
BAG2, BAG6, BAZ1A, BCAP31, BCAS2, BCL7C, BCLAF1, BET1L, BID, BLM, BMP2K, BOLA2, BPNT1, BRD2, BRD4, BRD7, BRD8, BRIX1, BSG, BTAF1, BUB1, BUB1B, BUB3, BYSL, BZW1,
BZW2, C11orf58, CAB39L, CACYBP, CAD, CALCOCO2, CALR, CAMK1D, CAMK2D, CAMK2G, CAMKK2, CAND1, CANX, CAP1, CAPG, CAPN1, CAPN2, CAPN5, CAPNS1, CAPRIN1, CAPZA1, CAPZA2, CAPZB, CARD10, CARD9,
CARS1, CASP3, CAT, CAVIN1, CBL, CBR1, CBS, CBX3, CCDC22, CCDC85C, CCNB1, CCNC, CCNT1, CCT2, CCT3, CCT4, CCT5, CCT6A, CCT7, CCT8, CD2AP, CD9, CDC16, CDC20, CDC23,
CDC27, CDC37, CDC42EP1, CDC5L, CDC73, CDH1, CDIPT, CDK1, CDK12, CDK19, CDK2, CDK3, CDK5, CDK9, CDKN2AIP, CEPT1, CERS1, CES2, CETN1, CETN2, CETN3, CFL1, CHCHD3, CHD1L, CHD3,
CHD4, CHD7, CHD8, CHEK1, CHERP, CHI3L1, CHLSN, CHMP2A, CHMP4B, CIP2A, CIRBP, CKAP4, CKAP5, CKB, CLASP1, CLCC1, CLGN, CLIC1, CLINT1, CLN6, CLP1, CLPB, CLPP, CLPTM1, CLPX,
CLTA, CLTC, CLTCL1, CMSS1, CNBP, CNDP2, CNN2, CNOT1, CNOT10, CNOT11, CNOT12, CNOT3, CNOT9, COASY, COG1, COG4, COG6, COL8A1, COLGALT1, COMT, COPB1, COPB2, COPE, COPG1, COPG2,
COPS2, COPS3, COPS4, COPS5, COPS6, COPS7A, COPS7B, COPS8, COPZ1, CORO1C, CORO7, COXFA4, CPNE3, CPSF1, CPSF2, CPSF3, CPSF4, CPSF6, CPSF7, CPT1A, CRKL, CS, CSDE1, CSE1L, CSK,
CSNK1A1, CSNK2A1, CSNK2B, CSTF1, CSTF3, CTNNA1, CTNNB1, CTNND1, CTPS1, CTPS2, CTSB, CTSD, CTSH, CTTN, CUL1, CUL2, CUL3, CUL4A, CUL4B, CUTA, CWC15, CYB5R3, CYCS, CYFIP1, CYFIP2,
CYP51A1, CYRIA, CYRIB, CYTH1, CYTH2, CYTH3, DAGLB, DARS1, DAZAP1, DCAF1, DCAF11, DCAF17, DCAF5, DCD, DCPH1, DCTN1, DCTN2, DDA1, DDB1, DDB2, DDOST, DDR1, DDX1, DDX17, DDX18,
DDX19A, DDX19B, DDX20, DDX21, DDX23, DDX39A, DDX39B, DDX3X, DDX41, DDX42, DDX46, DDX47, DDX5, DDX50, DDX6, DECR1, DEPDC7, DES, DHCR24, DHCR7, DHRS7, DHRS7B, DHX15, DHX16, DHX29,
DHX30, DHX33, DHX36, DHX38, DHX40, DHX8, DHX9, DIAPH1, DIAPH3, DICER1, DIDO1, DIMT1, DLAT, DLST, DLX4, DMAP1, DNAAF5, DNAJA1, DNAJA2, DNAJA4, DNAJB1, DNAJB11, DNAJB12, DNAJC10, DNAJC13,
DNAJC7, DNAJC9, DNHD1, DNM1, DNM1L, DNM2, DNM3, DOCK1, DOCK2, DOCK5, DOCK8, DPF2, DPM1, DPYSL2, DRG1, DSC1, DSG1, DSP, DST, DSTN, DTD1, DTYMK, DUSP23, DYNC1H1, DYNC1I2,
DYNC1LI1, DYNC1LI2, DYNLL1, EBNA1BP2, ECHS1, ECPAS, ECT2, EDC4, EEA1, EEF1A1, EEF1A2, EEF1B2, EEF1D, EEF1E1, EEF1G, EEF2, EEFSEC, EFHD2, EFTUD2, EGFR, EHD1, EHD4, EHMT1, EIF2A, EIF2B4,
EIF2D, EIF2S1, EIF2S2, EIF2S3, EIF3A, EIF3B, EIF3C, EIF3D, EIF3E, EIF3F, EIF3G, EIF3H, EIF3I, EIF3K, EIF3L, EIF4A1, EIF4A2, EIF4A3, EIF4E, EIF4G1, EIF4G2, EIF4G3, EIF4H, EIF5B, ELAVL1,
ELF2, ELMO1, ELMO2, ELOC, ELP1, ELP6, EMD, ENAH, ENO1, EPB41L2, EPB41L3, EPCAM, EPHX1, EPN1, EPPK1, EPRS1, EPS15, EPS8L2, ERAL1, ERAP1, ERBB4, ERCC1, ERCC6L, ERGIC2, ERGIC3,
ERLIN1, ERLIN2, ERP44, ESD, ESYT1, ESYT2, ETF1, ETFA, ETHE1, ETV6, EWSR1, EXOC1, EXOC2, EXOC3, EXOC4, EXOC5, EXOC7, EXOSC10, EXOSC6, EZR, F7, FAF1, FAF2, FAM120A, FANCD2,
FANCI, FAR1, FAR2, FARSB, FASN, FBL, FBXO22, FBXO25, FBXO32, FBXO6, FCGBP, FDFT1, FEN1, FER, FERMT1, FERMT2, FERMT3, FHOD1, FIG4, FIP1L1, FIS1, FKBP1A, FKBP4, FKBP5, FKBP8,
FLG2, FLII, FLNA, FLNB, FLNC, FLOT1, FMR1, FNTA, FNTB, FOXK1, FOXK2, FOXO3, FSCN1, FUBP1, FUBP3, FUOM, FUS, FXR2, FYTTD1, G3BP1, G3BP2, G6PD, GABARAP, GAK, GALK1,
GANAB, GAPDH, GARS1, GART, GATAD2A, GATAD2B, GBA1, GCDH, GCN1, GDI1, GDPD1, GEMIN2, GEMIN4, GEMIN5, GEMIN6, GFPT1, GFPT2, GGA3, GLMN, GLRX3, GLUD1, GMPS, GNA12, GNA13, GNA14,
GNAI1, GNAI2, GNAI3, GNAL, GNAO1, GNAS, GNAT3, GNB1L, GNB2, GNB3, GNB4, GNE, GNL3, GNPAT, GOLGA2, GOLGB1, GOT1, GPA33, GPAT4, GPI, GPN1, GPRC5A, GPS2, GRB2, GRK2,
GRK3, GRWD1, GSDME, GSK3A, GSK3B, GSN, GSPT1, GSTK1, GSTP1, GTF2B, GTF2I, GTF3C1, GTF3C2, GTF3C3, GTF3C4, GTF3C5, GTF3C6, GTPBP1, GTPBP4, GULP1, GYS1, H1-1, H1-10, H1-4, H1-5,
H2BC13, H3-4, H4C6, HACD3, HADHA, HADHB, HARS1, HAT1, HAUS7, HAX1, HBA2, HBE1, HBG1, HBG2, HBS1L, HBZ, HDAC1, HDAC2, HDAC6, HDHD5, HDLBP, HEATR1, HEATR3, HEBP1, HEBP2,
HECTD1, HELLS, HIC2, HIGD1A, HIP1R, HIRA, HK1, HK2, HLA-A, HLA-B, HLA-C, HLA-H, HLTF, HM13, HMGB1, HMGB2, HNRNPA0, HNRNPA1, HNRNPA2B1, HNRNPA3, HNRNPAB, HNRNPC, HNRNPD, HNRNPDL, HNRNPF,
HNRNPH1, HNRNPH3, HNRNPK, HNRNPL, HNRNPM, HNRNPR, HNRNPU, HNRNPUL1, HNRNPUL2, HP1BP3, HRNR, HSD17B10, HSD17B12, HSD17B3, HSD17B4, HSDL2, HSP90AA1, HSP90AA2P, HSP90AA4P, HSP90AB1, HSP90AB2P, HSP90AB4P, HSP90B1, HSPA12A, HSPA1B,
HSPA4, HSPA4L, HSPA5, HSPA6, HSPA8, HSPA9, HSPB1, HSPBP1, HSPD1, HSPE1, HSPH1, HTATSF1, HUWE1, HYOU1, IARS1, IDH1, IDH2, IDH3A, IDS, IFIH1, IGF2BP1, IGF2BP2, IGF2BP3, IGF2R, IGHG1,
IGKC, IK, IKBIP, IKBKB, IKBKE, IKBKG, IL20RA, ILF2, ILF3, ILK, ILKAP, IMMT, IMPDH2, INPP4B, INPPL1, INTS1, INTS12, INTS13, INTS3, INTS6, INTS8, IPO4, IPO5, IPO7, IPO8,
IPO9, IQGAP1, IQGAP2, IQGAP3, IRS4, IST1, ITCH, ITGA4, ITGA5, ITGA6, ITGB1, ITGB2, ITGB4, ITM2C, ITPK1, JUP, KANSL1, KARS1, KCTD12, KDELR1, KDELR2, KDM1A, KHDRBS1, KHSRP, KIF11,
KIF21A, KIF27, KIF2C, KIF4A, KIF5A, KIF5B, KIF5C, KIFBP, KLB, KLC1, KLC2, KLC4, KLHDC2, KMT2D, KNL1, KNTC1, KPNA1, KPNA2, KPNB1, KRAS, KRR1, KRT1, KRT10, KRT13, KRT14,
KRT15, KRT16, KRT17, KRT18, KRT19, KRT2, KRT4, KRT5, KRT6A, KRT6B, KRT7, KRT73, KRT77, KRT78, KRT8, KRT80, KRT9, KTI12, KTN1, KYNU, LAGE3, LAMB2, LANCL1, LAP3, LARP1,
LARP4B, LARS1, LAS1L, LASP1, LBR, LCP1, LDHA, LDHB, LDLRAP1, LENG9, LETM1, LGALS1, LGALS3, LGALS3BP, LGALS4, LIMA1, LIMS1, LLGL2, LMAN1, LMAN2, LMBR1, LMNA, LMNB1, LMO7, LONP1,
LPCAT1, LPCAT2, LRPPRC, LRRC1, LRRC40, LRRC47, LRRC59, LRRC8C, LRWD1, LSM3, LTA4H, LTN1, LUC7L2, LYPLA1, LYPLA2, LYPLAL1, LYZ, LZTR1, M6PR, MACF1, MACROD1, MACROH2A1, MAD1L1, MAD2L1, MAGED1,
MAGED2, MAGEE2, MAIP1, MAP1B, MAP2K2, MAP2K3, MAP2K4, MAP2K6, MAP2K7, MAP3K11, MAP7, MAPK1, MAPK14, MAPK3, MAPK8, MAPRE1, MARCKSL1, MARK1, MARK2, MARK3, MARK4, MARS1, MAT2A, MATR3, MBD3,
MBNL1, MCF2L, MCM2, MCM3, MCM4, MCM5, MCM6, MCM7, MDH2, MDN1, MED12, MED12L, MED13, MED13L, MED14, MED15, MED16, MED17, MED20, MED23, MED24, MED25, MED26, MED27, MED29,
MED4, MED8, MED9, MELK, MEMO1, MET, METTL13, MGME1, MICOS13, MIF, MINPP1, MLEC, MLF2, MLH1, MLKL, MOGS, MON2, MORF4L1, MORF4L2, MOV10, MPP2, MRE11, MROH1, MRPL19, MRPL43,
MRPS22, MRPS23, MRPS27, MRTO4, MSH2, MSH6, MSN, MTA1, MTA2, MTA3, MTDH, MTHFD1, MTHFD2, MTNR1B, MTREX, MTX1, MUC2, MVB12A, MVP, MX1, MYBBP1A, MYH10, MYH11, MYH14, MYH2,
MYH4, MYH9, MYL12B, MYL4, MYL6, MYL6B, MYO15B, MYO18A, MYO1B, MYO1C, MYO1E, MYO1F, MYO6, NAA15, NAA38, NACA, NACC1, NADSYN1, NAMPT, NANS, NAP1L1, NAPA, NAT10, NBN, NCAPD2,
NCAPG, NCAPH, NCF4, NCKAP1, NCKAP1L, NCLN, NCOR1, NCOR2, NCSTN, NDC80, NDFIP2, NDRG1, NDUFA2, NDUFA8, NDUFS1, NDUFS2, NDUFS3, NDUFS8, NEDD4, NEDD8, NEK9, NELFB, NELFCD, NF1, NFIC,
NFKB2, NHERF1, NIBAN1, NIBAN2, NIF3L1, NIP7, NIPBL, NIPSNAP1, NIPSNAP2, NLRX1, NME1, NME2, NOLC1, NOMO1, NONO, NOP2, NOP56, NOP58, NPEPPS, NPM1, NQO1, NQO2, NR2C2, NR2F2, NR2F6,
NRBF2, NRDC, NRG1, NSDHL, NSF, NSUN2, NSUN5, NT5C3B, NTPCR, NUAK1, NUCLEOLIN, NUDC, NUDCD1, NUDT21, NUDT4, NUF2, NUMA1, NUP107, NUP153, NUP155, NUP188, NUP205, NUP210, NUP214, NUP37,
NUP85, NUP93, OGDH, OGDHL, OLA1, OPA1, OPLAH, ORC2, ORC3, OSBP, OSBPL8, OSGEP, OTUB1, OTULINL, OXSR1, P4HB, PA2G4, PABPC1, PABPC3, PABPC4, PABPN1, PAFAH1B3, PAICS, PAK1, PAK1IP1,
PAK4, PARP1, PARP12, PARP4, PARVA, PARVB, PAXIP1, PBRM1, PCBP1, PCBP2, PCF11, PCK2, PCM1, PCMT1, PCNA, PCNT, PDCD10, PDCD2, PDCD6, PDCD6IP, PDGFRB, PDHA1, PDHB, PDIA3, PDIA4,
PDIA6, PDLIM7, PDPK1, PDS5A, PDXK, PDZD8, PELO, PELP1, PFDN2, PFKFB2, PFKL, PFKM, PFKP, PFN1, PGAM1, PGAM5, PGK1, PGM2, PGRMC1, PGRMC2, PHB1, PHB2, PHGDH, PHLDB1, PI4KA,
PICALM, PIGK, PIGS, PIK3R2, PIK3R4, PIKFYVE, PIM1, PIN1, PIP4K2C, PIP5K1A, PITPNB, PKLR, PKM, PKN1, PKN2, PKP3, PLA2G4A, PLAA, PLCB3, PLCD3, PLEC, PLEK2, PLIN3, PLK1, PLLP,
PLOD1, PLPP2, PLRG1, PLS1, PLS3, PMS2, PMVK, PNN, PNP, POGZ, POLD1, POLDIP2, POLE, POLR1A, POLR1C, POLR2A, POLR2B, POLR2E, POLR2H, POLR3D, POLR3E, POTEE, PPA1, PPA2, PPFIA1,
PPIA, PPIB, PPIH, PPIL1, PPL, PPM1D, PPM1G, PPP1CA, PPP1CB, PPP1CC, PPP2CA, PPP2CB, PPP2R1A, PPP2R1B, PPP2R2A, PPP2R2D, PPP2R5C, PPP2R5E, PPP5C, PPP6C, PPP6R1, PPP6R2, PPP6R3, PPT1, PRCC,
PRDX1, PRDX2, PRDX3, PRDX6, PRKAA1, PRKAA2, PRKAB1, PRKAB2, PRKACA, PRKACB, PRKAG1, PRKAG2, PRKAR2A, PRKCA, PRKCD, PRKCSH, PRKDC, PRMT1, PRMT5, PRP4K, PRPF19, PRPF3, PRPF4, PRPF40A, PRPF6,
PRPF8, PRPS2, PRR4, PRRC2C, PRXL2A, PSMA1, PSMA2, PSMA3, PSMA4, PSMA5, PSMA6, PSMA7, PSMB1, PSMB2, PSMB4, PSMB6, PSMC1, PSMC2, PSMC3, PSMC4, PSMC5, PSMC6, PSMD1, PSMD11, PSMD12,
PSMD13, PSMD14, PSMD2, PSMD3, PSMD4, PSMD6, PSMD7, PSME3, PSTPIP2, PTBP1, PTBP2, PTBP3, PTCD3, PTER, PTGDS, PTGES2, PTGES3, PTK2B, PTOV1, PTP4A2, PTPN1, PTPN11, PTPN23, PTPN9, PTPRH,
PUF60, PUM1, PUM2, PURA, PUS1, PWP1, PYCR1, PYCR2, PYGB, QARS, QKI, RAB10, RAB11A, RAB11B, RAB14, RAB18, RAB1A, RAB1B, RAB2A, RAB4A, RAB5B, RAB5C, RAB6A, RAB7A, RAB8A,
RABL6, RAC1, RAC2, RACGAP1, RACK1, RAD18, RAD21, RAD23B, RAD50, RAE1, RAI14, RALA, RALB, RALY, RAN, RANBP1, RANBP2, RANGAP1, RAP1B, RAP2B, RAP2C, RAPGEFL1, RARS1, RAVER1, RBBP4,
RBBP5, RBBP7, RBM10, RBM14, RBM15, RBM17, RBM3, RBM39, RBM4, RBM45, RBM7, RBMX, RCC1, RCC2, RCN2, RCOR1, RDH11, RDH13, REPS1, RFC2, RFC3, RFC4, RFC5, RFX1, RFX5,
RHBDD2, RHEB, RIF1, RING1, RIOK1, RNF130, RNF149, RNF17, RNF2, RNF32-DT, RNH1, RNPEP, ROCK2, RPA1, RPA2, RPA3, RPL10, RPL10A, RPL11, RPL12, RPL13, RPL13A, RPL14, RPL15, RPL17,
RPL18, RPL18A, RPL19, RPL21, RPL22, RPL23, RPL23A, RPL24, RPL26, RPL27, RPL27A, RPL28, RPL29, RPL3, RPL30, RPL31, RPL32, RPL35, RPL35A, RPL36, RPL37A, RPL38, RPL4, RPL5, RPL6,
RPL7, RPL7A, RPL8, RPLP0, RPLP1, RPN1, RPN2, RPS10, RPS11, RPS12, RPS13, RPS14, RPS15A, RPS16, RPS18, RPS19, RPS2, RPS20, RPS21, RPS23, RPS24, RPS25, RPS26, RPS27, RPS28,
RPS29, RPS3, RPS3A, RPS4X, RPS5, RPS6, RPS6KA1, RPS6KA2, RPS6KA3, RPS6KA4, RPS6KA6, RPS6KB2, RPS7, RPS8, RPS9, RPSA, RRAS, RRBP1, RRM1, RSL1D1, RSU1, RTCB, RTN4, RUVBL1, RUVBL2,
RXRB, S100A11, S100A7, S100A8, S100A9, SACK1H, SACM1L, SAR1A, SARNP, SARS1, SART1, SART3, SCAF8, SCAMP3, SCCPDH, SCFD1, SCFD2, SCO2, SCP2, SCRIB, SCYL1, SCYL2, SDCBP, SDF2L1, SDF4,
SDHA, SDHB, SEC22B, SEC23A, SEC23B, SEC24C, SEC31A, SEC31B, SEC61A1, SEC61B, SEC63, SEH1L, SELENBP1, SENP3, SEPTIN11, SEPTIN2, SEPTIN7, SEPTIN9, SERBP1, SERPINB1, SERPINB12, SERPINB6, SERPINB8, SERPINF1, SERPINH1,
SET, SETX, SF1, SF3A1, SF3A2, SF3A3, SF3B1, SF3B2, SF3B3, SF3B4, SFI1, SFPQ, SFXN1, SFXN3, SGPL1, SGTA, SH3BP1, SHC1, SHCBP1, SHMT2, SHOC2, SHPRH, SHROOM3, SIK2, SIK3,
SIN3A, SIPA1L3, SIRT7, SLC16A1, SLC1A5, SLC25A1, SLC25A10, SLC25A11, SLC25A12, SLC25A13, SLC25A19, SLC25A21, SLC25A22, SLC25A23, SLC25A24, SLC25A3, SLC25A33, SLC25A4, SLC25A5, SLC25A6, SLC2A1, SLC34A2, SLC39A7, SLC3A2, SLC4A5,
SLC7A5, SMARCA2, SMARCA4, SMARCA5, SMARCAD1, SMARCB1, SMARCC1, SMARCC2, SMARCD1, SMARCE1, SMC1A, SMC2, SMC3, SMC4, SMCHD1, SMG1, SMN2, SNAPC4, SNAPIN, SND1, SNRNP200, SNRNP40, SNRNP70, SNRPA, SNRPA1,
SNRPB2, SNRPD1, SNRPD2, SNRPD3, SNRPE, SNRPF, SNU13, SNUPN, SNW1, SNX12, SNX2, SNX3, SNX5, SPAG5, SPART, SPEN, SPR, SPTAN1, SPTBN1, SPTLC1, SPTLC2, SQOR, SQSTM1, SREK1, SRI,
SRM, SRP14, SRP19, SRP54, SRP68, SRP72, SRP9, SRPK1, SRPRA, SRPRB, SRRM1, SRRM2, SRSF1, SRSF11, SRSF2, SRSF3, SRSF4, SRSF5, SRSF6, SRSF7, SSBP1, SSR1, SSR3, SSR4, SSRP1,
SSUH2, ST13P4, STAB1, STAG1, STAG2, STAP2, STARD10, STAT1, STAT2, STAT3, STAT5B, STAU1, STIP1, STK10, STK24, STK3, STK33, STK4, STMN1, STOM, STON2, STRAP, STRN3, STT3A, STT3B,
STUB1, STX8, STXBP2, STXBP5, SUB1, SUCLA2, SUGT1, SUMO1, SUMO2, SUN2, SUPT16H, SUPV3L1, SURF4, SUZ12, SYK, SYMPK, SYNCRIP, SYNE1, TAF1, TAF12, TAF15, TAF5L, TAF9, TAGLN, TAGLN2,
TALDO1, TANC2, TANK, TAOK1, TARDBP, TARS1, TARS2, TBC1D15, TBC1D4, TBCD, TBK1, TBKBP1, TBL1XR1, TBL2, TCERG1, TCP1, TECR, TEX10, TFAM, TFG, TFRC, TGM3, THAP1, THOC1, THOC2,
THRAP3, TIA1, TIAL1, TIMM13, TIMM23, TIMM44, TIMM50, TIMMDC1, TKFC, TKT, TLN1, TLN2, TM9SF4, TMED10, TMED2, TMED9, TMEM109, TMEM161A, TMEM33, TMOD2, TMOD3, TMPO, TMSB4X, TMX1, TNFAIP2,
TNIK, TNK1, TNK2, TNPO1, TNPO2, TOMM22, TOMM34, TOMM70, TOP1, TOR1AIP1, TOX4, TP53, TP53BP1, TP53I3, TPD52, TPD52L2, TPI1, TPM1, TPM3, TPP1, TPR, TPRG1L, TPT1, TPX2, TRAFD1,
TRAP1, TRIM21, TRIM23, TRIM25, TRIM28, TRIP12, TRIP13, TRMT1L, TRRAP, TRUB1, TSG101, TSPAN8, TTC39B, TTC9C, TTI1, TTK, TTLL12, TTN, TUBA1A, TUBA1B, TUBA1C, TUBA3C, TUBA3E, TUBA4A, TUBAL3,
TUBB, TUBB1, TUBB2A, TUBB2B, TUBB3, TUBB4A, TUBB4B, TUBB6, TUBB8, TUBG1, TUBGCP2, TUBGCP3, TUBGCP4, TUFM, TWF1, TXN, TXN2, TYMS, U2AF1, U2AF2, U2SURP, UBA1, UBA5, UBA52, UBA7,
UBAP2L, UBB, UBC, UBD, UBE2L3, UBE2M, UBE2N, UBE2NL, UBE2O, UBE2Q1, UBE2S, UBE3C, UBL4A, UBL5, UBN1, UBQLN1, UBR4, UBR5, UBXN1, UBXN6, UCHL5, UCK2, UGDH, ULK3, UMPS,
UNC45A, UPF1, UPF2, UQCRC2, USO1, USP10, USP15, USP24, USP39, USP44, USP48, USP49, USP7, UTRN, VAC14, VAMP8, VAPA, VARS1, VASP, VAT1, VCAM1, VCL, VCP, VDAC1, VDAC2,
VIM, VPS33A, VPS33B, VPS35, VPS36, VPS45, VPS51, VRK1, VSNL1, VTA1, VWA8, WAPL, WARS1, WASHC5, WDR1, WDR11, WDR18, WDR33, WDR5, WDR6, WDR77, WDTC1, WIZ, WRNIP1, WWP1,
XPO1, XPO4, XPO5, XPO6, XPO7, XPOT, XRCC4, XRCC5, XRCC6, XRN2, YARS2, YBEY, YBX1, YBX3, YEATS4, YLPM1, YME1L1, YTHDC2, YWHAB, YWHAE, YWHAG, YWHAQ, YWHAZ, YY1, ZBTB7C,
ZC3H15, ZC3HC1, ZER1, ZMPSTE24, ZNF326, ZNF638, ZNFX1, ZW10, ZWILCH, ZYX

Link: http://www.ncbi.nlm.nih.gov/gene/1314
